Organism: Homo sapiens
Source: Harmonizome dataset HMDB Metabolites of Enzymes
Set type: metabolite
Association: protein-metabolite associations by manual literature curation
Measurement: association by literature curation

Genes (108):
- DGKG (diacylglycerol kinase gamma)
- DGKH (diacylglycerol kinase eta)
- KSR2 (kinase suppressor of ras 2)
- PRKCH (protein kinase C eta)
- RAPGEF2 (Rap guanine nucleotide exchange factor 2)
- MOGAT3 (monoacylglycerol O-acyltransferase 3)
- VAV3 (vav guanine nucleotide exchange factor 3)
- PNLIP (pancreatic lipase)
- PRKD1 (protein kinase D1)
- TRPC3 (transient receptor potential cation channel subfamily C member 3)
- DGKK (diacylglycerol kinase kappa)
- UNC13B (unc-13 homolog B)
- AKAP13 (A-kinase anchoring protein 13)
- SGMS2 (sphingomyelin synthase 2)
- CIT (citron rho-interacting serine/threonine kinase)
- BRAF (B-Raf proto-oncogene, serine/threonine kinase)
- RASGRP4 (RAS guanyl releasing protein 4)
- PLCD3 (phospholipase C delta 3)
- CDC42BPB (CDC42 binding protein kinase beta)
- UNC13C (unc-13 homolog C)
- TRPC6 (transient receptor potential cation channel subfamily C member 6)
- PLCD4 (phospholipase C delta 4)
- DGKI (diacylglycerol kinase iota)
- CDS1 (CDP-diacylglycerol synthase 1)
- PRKCG (protein kinase C gamma)
- CDC42BPA (CDC42 binding protein kinase alpha)
- PLEKHM3 (pleckstrin homology domain containing M3)
- CDC42BPG (CDC42 binding protein kinase gamma)
- PLCB3 (phospholipase C beta 3)
- LIPC (lipase C, hepatic type)
- PNPLA3 (patatin like domain 3, 1-acylglycerol-3-phosphate O-acyltransferase)
- PNPLA4 (patatin like domain 4, phospholipase and triacylglycerol lipase)
- DEF8 (differentially expressed in FDCP 8 homolog)
- GAL3ST1 (galactose-3-O-sulfotransferase 1)
- RAF1 (Raf-1 proto-oncogene, serine/threonine kinase)
- DGAT2L6 (diacylglycerol O-acyltransferase 2 like 6)
- ARHGEF28 (Rho guanine nucleotide exchange factor 28)
- DGKD (diacylglycerol kinase delta)
- TRPC7 (transient receptor potential cation channel subfamily C member 7)
- PRKCD (protein kinase C delta)
- PLCG2 (phospholipase C gamma 2)
- CDIPT (CDP-diacylglycerol--inositol 3-phosphatidyltransferase)
- PRKCA (protein kinase C alpha)
- STAC3 (SH3 and cysteine rich domain 3)
- LIPF (lipase F, gastric type)
- ARAF (A-Raf proto-oncogene, serine/threonine kinase)
- VAV2 (vav guanine nucleotide exchange factor 2)
- CDS2 (CDP-diacylglycerol synthase 2)
- TNS2 (tensin 2)
- PNLIPRP1 (pancreatic lipase related protein 1)
- ARHGAP45 (Rho GTPase activating protein 45)
- DAGLA (diacylglycerol lipase alpha)
- PLCB1 (phospholipase C beta 1)
- PRKCI (protein kinase C iota)
- SLC27A1 (solute carrier family 27 member 1)
- SGMS1 (sphingomyelin synthase 1)
- PCYT1A (phosphate cytidylyltransferase 1A, choline)
- PRKCZ (protein kinase C zeta)
- DGKB (diacylglycerol kinase beta)
- AWAT2 (acyl-CoA wax alcohol acyltransferase 2)
- LIPE (lipase E, hormone sensitive type)
- PRKCE (protein kinase C epsilon)
- PLPP2 (phospholipid phosphatase 2)
- PLCB2 (phospholipase C beta 2)
- AGK (acylglycerol kinase)
- PRKCQ (protein kinase C theta)
- LPL (lipoprotein lipase)
- PLCH1 (phospholipase C eta 1)
- UNC13A (unc-13 homolog A)
- PRKD2 (protein kinase D2)
- DAGLB (diacylglycerol lipase beta)
- ARHGAP29 (Rho GTPase activating protein 29)
- PITPNM1 (phosphatidylinositol transfer protein membrane associated 1)
- PLCD1 (phospholipase C delta 1)
- CHPT1 (choline phosphotransferase 1)
- PLEKHM1 (pleckstrin homology and RUN domain containing M1)
- DGKE (diacylglycerol kinase epsilon)
- DGAT1 (diacylglycerol O-acyltransferase 1)
- MOGAT1 (monoacylglycerol O-acyltransferase 1)
- DGAT2 (diacylglycerol O-acyltransferase 2)
- PRKD3 (protein kinase D3)
- RASGRP2 (RAS guanyl releasing protein 2)
- GMIP (GEM interacting protein)
- DGKQ (diacylglycerol kinase theta)
- PRKCB (protein kinase C beta)
- PLCZ1 (phospholipase C zeta 1)
- PLCG1 (phospholipase C gamma 1)
- LIPG (lipase G, endothelial type)
- PNLIPRP3 (pancreatic lipase related protein 3)
- PLCE1 (phospholipase C epsilon 1)
- MYO9B (myosin IXB)
- MOGAT2 (monoacylglycerol O-acyltransferase 2)
- PLPP3 (phospholipid phosphatase 3)
- ROCK2 (Rho associated coiled-coil containing protein kinase 2)
- ROCK1 (Rho associated coiled-coil containing protein kinase 1)
- RASSF1 (Ras association domain family member 1)
- DGKA (diacylglycerol kinase alpha)
- PNPLA2 (patatin like domain 2, triacylglycerol lipase)
- PNLIPRP2 (pancreatic lipase related protein 2 (gene/pseudogene))
- AWAT1 (acyl-CoA wax alcohol acyltransferase 1)
- KSR1 (kinase suppressor of ras 1)
- RASGRP1 (RAS guanyl releasing protein 1)
- PLPP1 (phospholipid phosphatase 1)
- ARHGEF2 (Rho/Rac guanine nucleotide exchange factor 2)
- PGS1 (phosphatidylglycerophosphate synthase 1)
- CEL (carboxyl ester lipase)
- PLCH2 (phospholipase C eta 2)
- PLCB4 (phospholipase C beta 4)

Gene list: DG(20:0/0:0/20:1n9)
Link: http://www.hmdb.ca/metabolites/HMDB56069
